# APOBEC3D

Organism: Homo sapiens
Source: miEAA, miRTarBase mature

microRNAs (10):
- hsa-miR-1306-5p
- hsa-miR-3145-5p
- hsa-miR-4707-5p
- hsa-miR-508-5p
- hsa-miR-5587-3p
- hsa-miR-6512-3p
- hsa-miR-6720-5p
- hsa-miR-6763-3p
- hsa-miR-6849-3p
- hsa-miR-766-3p
